# nicotinate phosphoribosyltransferase activity

Organism: Candida tropicalis MYA-3404
Source: Gene Ontology annotations
Aspect: molecular function
Evidence codes: IEA electronic annotation

Catalysis of the reaction: nicotinate + 5-phospho-alpha-D-ribose 1-diphosphate + ATP + H2O = nicotinate beta-D-ribonucleotide + ADP + phosphate + diphosphate.

Genes annotated directly (1):
- NPT1 (nicotinate phosphoribosyltransferase): enables, IEA

Identifier: GO:0004516
Parent terms: is a ligase activity, forming carbon-nitrogen bonds
